Organism: Candida parapsilosis CDC317
Source: Gene Ontology annotations
Aspect: biological process
Evidence codes: IEA electronic annotation

Genes annotated directly (1):
- RHO1 (Rho family GTPase): acts upstream of or within, IEA

Further genes annotated to more specific terms (4):
MOB1, CMP1, DBF2, CST20

GO term: regulation of mitotic actomyosin contractile ring contraction
Any process that modulates the frequency, rate or extent of mitotic actomyosin contractile ring contraction.
Identifier: GO:1903471
Synonyms: regulation of contractile ring contraction involved in cell cycle cytokinesis involved in mitotic cell cycle; regulation of cytokinesis, actomyosin ring contraction involved in mitotic cell cycle; regulation of mitotic actomyosin contractile ring constriction
Parent terms: is a regulation of actomyosin contractile ring contraction; is a regulation of mitotic cytokinetic process
Regulates: regulates mitotic actomyosin contractile ring contraction
Child terms with annotated genes: negative regulation of mitotic actomyosin contractile ring contraction (1); positive regulation of mitotic actomyosin contractile ring contraction (3)
